ZNF563 (zinc finger protein 563)
Homo sapiens, GTRD 20.06

Method: at least one ChIP-seq meta-cluster of the factor in the promoter, -1000 to +100 bp from the transcription start site

Bound genes (729):
A1BG-AS1, ABCA2, ABCC5-AS1, AC002470.1, AC005632.3, AC005786.2, AC005863.1, AC009041.1, AC009093.2, AC009487.1, AC011473.3, AC018653.1, AC018761.1, AC020928.2, AC026471.4, AC026726.1, AC067750.1, AC083862.2, AC090241.3, AC090607.5, AC104506.1, AC116025.2, AC118553.1, AC134312.1, ACADL,
ACBD3, ACHE, ACOT7, ACTL6A, ADGRD2, ADRA1B, ADRB1, AHDC1, AHI1, AHI1-DT, AKT1, AL132796.2, AL353813.1, AL358334.3, AL359764.1, AL391119.1, ALDH1A2, ALG1L1P, ALG5, ALKBH2, ANGEL1, ANKRD19P, ANKRD20A5P, AP000317.1, AP000350.5,
AP003306.2, AP003385.3, AP5Z1, APAF1, ARF3, ARHGAP12, ARHGAP4, ARHGAP45, ARHGEF17, ARID3B, ARL4A, ARL5C, ARMC10, ARMC7, ASAH1, ASB13, ASB2, ASIC2, ASPSCR1, ATG16L2, ATG5, ATP2A1, ATP5MK, ATP5PB, ATP6V0A1,
ATP6V0B, ATP6V1G1, ATP9B, ATXN10, AVPR1A, B4GALNT1, B4GALT6, BCAR1, BCAR3, BCAT2, BCR, BHLHE40, BID, BIN1, BLM, BMP3, BMPR1A, BMS1, BORCS7, BRF2, BRPF3, BRSK2, BTBD2, BTNL9, C10orf95,
C10orf95-AS1, C19orf73, C1QTNF1, C4orf46, CACNA1G, CACNB2, CASP8, CASP8AP2, CCDC144CP, CCDC159, CCDC33, CCDC83, CD58, CD99L2, CDC14B, CDC37, CDC42BPA, CDC6, CDKL5, CENPA, CEP44, CFAP251, CFAP298, CFAP298-TCP10L, CFAP96,
CFTR, CGB7, CH25H, CHCHD6, CIAO1, CIT, CITED2, CLEC3B, CLEC5A, CLIC5, CNN3, CNPY1, CNTROB, COL14A1, COL8A2, CRACD, CREBZF, CRHR1, CRTC2, CRTC3-AS1, CSGALNACT1, CTCFL, CTNNA1, CTNNBIP1, CXXC1,
CYP20A1, CYREN, CYTOR, CZIB, CZIB-DT, DAGLB, DALRD3, DAPP1, DAW1, DCAF13, DCLK2, DCUN1D2, DDIT4, DDX55, DEFA8P, DGKZ, DHDH, DIP2A, DIRAS2, DKKL1, DLST, DLX4, DNAH14, DNAI1, DNAJB2,
EFCAB7, EHBP1L1, EHHADH-AS1, EIF2B4, EIF5A2, ELAVL2, ELOVL2, ELOVL2-AS1, EML6, ENC1, ENSG00000105793, ENSG00000180610, ENSG00000184012, ENSG00000204121, ENSG00000204422, ENSG00000204791, ENSG00000215146, ENSG00000215734, ENSG00000215838, ENSG00000225138, ENSG00000225870, ENSG00000225969, ENSG00000226938, ENSG00000227836, ENSG00000228065,
ENSG00000228366, ENSG00000228620, ENSG00000230021, ENSG00000230914, ENSG00000231188, ENSG00000231747, ENSG00000232065, ENSG00000232081, ENSG00000235501, ENSG00000235636, ENSG00000238164, ENSG00000238287, ENSG00000244490, ENSG00000244717, ENSG00000245281, ENSG00000245526, ENSG00000246627, ENSG00000248452, ENSG00000248564, ENSG00000248993, ENSG00000250666, ENSG00000250966, ENSG00000253181, ENSG00000253196, ENSG00000253633,
ENSG00000254719, ENSG00000255552, ENSG00000256913, ENSG00000257477, ENSG00000257512, ENSG00000258968, ENSG00000259316, ENSG00000259522, ENSG00000259577, ENSG00000259753, ENSG00000259863, ENSG00000260282, ENSG00000260572, ENSG00000260803, ENSG00000263963, ENSG00000264845, ENSG00000267239, ENSG00000267280, ENSG00000267750, ENSG00000268133, ENSG00000268173, ENSG00000268361, ENSG00000270316, ENSG00000270775, ENSG00000272162,
ENSG00000272822, ENSG00000272917, ENSG00000273297, ENSG00000274064, ENSG00000276087, ENSG00000278045, ENSG00000279009, ENSG00000279140, ENSG00000279444, ENSG00000280184, ENSG00000280744, ENSG00000282933, ENTPD7, EP300, ERCC1, ESPN, ETFDH, EXO5, EXOC1L, EXOSC8, EXTL2, EZR, FAM135A, FAM228B, FANCM,
FBXO46, FBXO8, FBXW7, FER, FEZF2, FGD5, FGFR1OP2, FKBP3, FLVCR1, FLVCR1-DT, FNDC1, FNDC10, FNDC3A, FOLH1, FOXJ3, FUZ, GABARAPL1, GABARAPL2, GALK2, GALNT6, GANAB, GANC, GAREM2, GARNL3, GET1,
GFUS, GGCX, GHR, GJD3, GNB5, GOLPH3L, GPC1, GPC5, GPD1L, GPHN, GPI, GPR108, GRWD1, GTPBP3, GULP1, H1-9P, H3C9P, H3P36, HABP2, HDLBP, HELZ, HES2, HIBADH, HIST1H3B, HLA-DMA,
HLA-DRB1, HNF4A-AS1, HNRNPH2, HS1BP3, HSD17B6, HSPA13, HSPA7, HSPA8, IFFO1, IFIT2, IFT122, IGHE, IGLV1-47, IL4I1, ING2, ING2-DT, INPP5D, INTS13, IPO4, IQCN, IRF2BP2, IRGQ, IRS2, IRX3, IRX4,
ISG20, ITGB3, ITGB3BP, KANK4, KCNH2, KCNJ11, KCNJ15, KCNK1, KCNQ5, KDELR2, KIAA1549, KIAA1586, KLHL4, KNCN, KRT18, LARS1, LATS1, LCA5, LCN8, LCORL, LEPROTL1, LGR5, LINC00472, LINC00575, LINC00624,
LINC00665, LINC01142, LINC02029, LINC02205, LINC02266, LINC02288, LINC02453, LINC02846, LIPT2, LIX1L, LMO2, LNC-LBCS, LNCMB2, LOC100418723, LOC100421622, LOC105372753, LOC124900310, LOC124901508, LOC124903931, LOC124906892, LOC127814295, LOC154449, LOXL1-AS1, LPCAT3, LRP3,
LRRC32, LRRC71, LSR, LTBP4, LY6G6D, LY6H, LY6K, LZTR1, LZTS2, MAD1L1, MAP3K7CL, MAP7, MAP7D1, MASP2, MAST2, MBD4, MCUB, ME2, MED15, MEST, MESTIT1, METRN, MFSD12, MIR17HG, MIR3123,
MIR3195, MIR378D1, MIR4453HG, MIR4672, MIR4716, MIR4766, MIR6080, MKLN1, MNT, MON2, MPP2, MRPL55, MRPS18A, MRPS21, MRPS9, MSS51, MT-ND6, MT-TE, MT-TT, MTCO1P53, MTCO3P12, MTERF4, MTNAP1, MTND5P11, MYADM,
MYEOV, MYO18B, MYO5C, NAA20, NANOS1, NDRG4, NDUFAB1, NDUFAF3, NECTIN4, NELFB, NEPRO-AS1, NEU1, NFIX, NHSL2, NHSL3, NIT1, NKX6-2, NOL4, NPM2, NPNT, NR1D1, NR2F2-AS1, NR4A1, NRTN, NT5C1A,
NUF2, NUP188, NYAP1, OCIAD1, ODF2L, P2RX2, P2RX4, PAEPP1, PARP12, PARP3, PAX6, PCDH10-DT, PCDHAC1, PCLAF, PDCD11, PDCL2, PDCL3P6, PDE1B, PDE3B, PEBP1, PEMT, PER1, PEX5, PFDN5, PFN4,
PGBD5, PHACTR4, PHLDA3, PIGZ, PIH1D1, PIK3R1, PIK3R2, PKM, PLD3, PLEKHB2P1, PLK3, PLS1, PMP22, POLD2, POLR2I, POMK, PPFIA3, PPIAP44, PPM1F, PPM1L, PPP1R37, PPP2R5B, PRDM15, PRIM1, PROX1,
PROX1-AS1, PRR19, PRRT3, PRRT4, PSG2, PSMA1, PTGR1, PTPRN2, PXN, PYGL, QSOX1, RAB11FIP4, RAB14, RABGAP1L, RAD23B, RAD54L, RAD9B, RAPGEF3, RASL11A, RAVER2, RECK, REEP3, RFX1, RGS5, RHPN1-AS1,
RIMS3, RMP24P1, RMP64, RN7SL32P, RN7SL698P, RNA5SP179, RNA5SP89, RNF128, RNF38, RNH1, RNU4-2, RNU6-237P, RNU6-7, RNU6-726P, RNU6-859P, ROCK1P1, RPL10P2, RPL14P3, RPL26P27, RPSAP12, RRAGD, RRP9, RSPO1, RTF2, SACK1F,
SACS, SAMD15, SAP130, SCAMP1, SCAMP1-AS1, SCAMP3, SCART1, SCD, SCIN, SEC13, SEMA6D, SETD5, SFT2D2, SGPL1, SH2B1, SH3BP5, SHCBP1L, SIM1, SKIC8, SLC25A23, SLC25A32, SLC2A11, SLC2A5, SLC35A3, SLC35F6,
SLC41A1, SLC48A1, SLC4A5, SLC4A8, SLC66A1LP, SLC8A2, SLC9D1, SMAD3, SMAP2, SNCAIP, SNHG15, SNORD14D, SNORD14E, SNX15, SNX17, SOX1, SPACA7BP, SPG11, SRCAP, SRSF1, SSB, SSTR5, SSTR5-AS1, ST8SIA6, STIM1,
STK11IP, STK24, STK32C, STK40, STOML1, STX1B, TAMALIN, TBC1D1, TBC1D16, TBCB, TBL3, TFAP2A, THUMPD3-AS1, TLCD3B, TMCC3, TMED8, TMEM130, TMEM14A, TMEM14B, TMEM14B-DT, TNFRSF8, TOMM20, TP53, TP53I3, TPBG,
TRAF2, TRAPPC1, TRAPPC12, TRAPPC2B, TRAPPC3, TRMT10B, TRO, TTC17, TTLL5, TTLL9, TUFM, TULP3, TUSC2, TXNRD1, TZMP1, U73169.1, UBE2E2, UBE2E2-DT, UIMC1, ULBP2, UROS, USP2, USP39, USP47, UXS1,
VAMP1, VAMP8, VCF1, VDAC1, VGLL3, VGLL4, VOPP1, VPS29, VPS36, WASHC3, WASL, WDR55, WDR77, WEE1, WIPF2, WNT2B, WNT8A, WRAP53, WT1-AS, XG, XPO1, YPEL5, Y_RNA, ZBTB43, ZDHHC8,
ZKSCAN2, ZKSCAN2-DT, ZNF195, ZNF2, ZNF202, ZNF221, ZNF224, ZNF304, ZNF329, ZNF331, ZNF337, ZNF346, ZNF382, ZNF442, ZNF514, ZNF547, ZNF559, ZNF559-ZNF177, ZNF566, ZNF566-AS1, ZNF667, ZNF667-AS1, ZNF687, ZNF687-AS1, ZNF696,
ZNF823, ZNF827, ZNF833P, ZNF865
